Organism: Arabidopsis thaliana
Source: Gene Ontology annotations
Aspect: cellular component
Evidence codes: IBA biological aspect of ancestor

Genes annotated directly (1):
- SR45 (arginine/serine-rich 45): part of, IBA

GO term: ASAP complex
A protein complex involved in regulation of mRNA processing and apoptosis. It binds to RNA in a sequence-independent manner and is recruited to the EJC prior to or during the splicing process. In humans the core proteins are RNPS1, SAP18 and ACIN1.
Identifier: GO:0061574
Parent terms: is a protein-containing complex
